Pathway: Apoptotic DNA Fragmentation and Tissue Homeostasis
Species: Rattus norvegicus
Database: SMPDB, Enrichment Map gene sets
Identifier: SMP0063772
Note: members projected from human orthologs

Genes (7):
- Cad (carbamoyl-phosphate synthetase 2, aspartate transcarbamylase, and dihydroorotase)
- Casp3 (caspase 3)
- Casp7 (caspase 7)
- Dffa (DNA fragmentation factor subunit alpha)
- Endog (endonuclease G)
- Hmgb2 (high mobility group box 2)
- Top2a (DNA topoisomerase II alpha)
